positive regulation of natural killer cell cytokine production (GO:0002729)
Homo sapiens, miEAA, GO Annotations indirect mature

microRNAs (115):
- hsa-miR-223-5p
- hsa-miR-190a-3p
- hsa-miR-1915-3p
- hsa-miR-511-5p
- hsa-miR-6501-5p
- hsa-miR-3672
- hsa-miR-4495
- hsa-miR-6764-5p
- hsa-miR-421
- hsa-miR-6875-3p
- hsa-miR-323b-3p
- hsa-miR-744-3p
- hsa-miR-6773-3p
- hsa-miR-892a
- hsa-miR-93-5p
- hsa-miR-212-3p
- hsa-miR-650
- hsa-miR-4537
- hsa-miR-4710
- hsa-miR-5582-3p
- hsa-miR-10b-5p
- hsa-miR-4659a-3p
- hsa-miR-3135b
- hsa-miR-6832-3p
- hsa-miR-548f-3p
- hsa-miR-1227-3p
- hsa-miR-6793-3p
- hsa-miR-4640-3p
- hsa-miR-4782-5p
- hsa-miR-516b-5p
- hsa-miR-218-5p
- hsa-miR-6879-3p
- hsa-miR-4497
- hsa-miR-379-3p
- hsa-miR-6516-3p
- hsa-miR-124-3p
- hsa-miR-122-5p
- hsa-miR-152-5p
- hsa-miR-6798-3p
- hsa-miR-5186
- hsa-miR-16-1-3p
- hsa-miR-6830-3p
- hsa-miR-6880-5p
- hsa-miR-363-5p
- hsa-miR-4257
- hsa-miR-6749-3p
- hsa-miR-7159-5p
- hsa-miR-1299
- hsa-miR-6864-3p
- hsa-miR-324-3p
- hsa-miR-3924
- hsa-miR-504-3p
- hsa-miR-132-3p
- hsa-miR-4709-5p
- hsa-miR-6745
- hsa-miR-296-3p
- hsa-miR-5011-5p
- hsa-miR-380-3p
- hsa-miR-25-3p
- hsa-miR-511-3p
- hsa-miR-4493
- hsa-miR-8055
- hsa-miR-605-3p
- hsa-miR-367-3p
- hsa-miR-411-3p
- hsa-miR-148a-3p
- hsa-miR-4423-5p
- hsa-miR-4691-5p
- hsa-miR-1277-5p
- hsa-miR-4659b-3p
- hsa-miR-548e-3p
- hsa-miR-4294
- hsa-miR-1910-3p
- hsa-miR-335-5p
- hsa-miR-630
- hsa-miR-4430
- hsa-miR-548az-3p
- hsa-miR-505-3p
- hsa-miR-339-5p
- hsa-miR-5706
- hsa-miR-2467-3p
- hsa-miR-7855-5p
- hsa-miR-5582-5p
- hsa-miR-367-5p
- hsa-miR-92a-3p
- hsa-miR-3620-3p
- hsa-miR-6086
- hsa-miR-148b-3p
- hsa-miR-550b-2-5p
- hsa-miR-143-5p
- hsa-miR-10a-5p
- hsa-miR-628-5p
- hsa-miR-6126
- hsa-miR-548ar-3p
- hsa-miR-3612
- hsa-miR-3652
- hsa-miR-152-3p
- hsa-miR-1827
- hsa-miR-455-3p
- hsa-miR-6770-5p
- hsa-miR-377-5p
- hsa-miR-92b-3p
- hsa-miR-676-5p
- hsa-miR-548a-3p
- hsa-miR-6812-3p
- hsa-miR-4325
- hsa-miR-2681-5p
- hsa-miR-500b-3p
- hsa-miR-6511a-5p
- hsa-miR-6792-3p
- hsa-miR-32-5p
- hsa-miR-363-3p
- hsa-miR-1267
- hsa-miR-7703
- hsa-miR-129-5p
